Gene set: GstE14
Species: Drosophila melanogaster
Database: FlyEnrichr library KEGG 2019
Set type: genes taking part in a curated pathway

Genes (11):
CG2111, CG33177, CG33178, GstE11, GstE12, GstT1, GstT2, GstT3, GstT4, se, Zw
